CTD-2619J13.14
Homo sapiens, miEAA, NPInter precursor

microRNAs (2):
hsa-mir-148a, hsa-mir-148b
